# PMC8260656-41467 2021 24380 MOESM3 ESM.xlsx-UP Down-Genes Upregulated By WTERG Versus EV Empty Vector

Organism: Homo sapiens
Source: Enrichr library Rummagene signatures
Set type: gene sets mined from supplementary tables of open-access papers
Resource: https://rummagene.com/

Labelled up (1523):
AARSD1, ABCA9, ABCB8, ABCG2, ACAD8, ACAP3, ACIN1, ACOX1, ACOX2, ACP2, ACP5, ACSL3, ACTBL2, ACTL6B, ACYP2, ADAM11, ADAM7, ADAMTS1, ADAMTS13, ADAMTSL3, ADAMTSL5, ADAP2, ADD2, ADGRF1, ADGRL1,
ADGRL2, ADI1, ADNP, ADPRM, ADRA2A, AFAP1L2, AFF3, AGAP3, AGBL4, AGPAT1, AGPAT5, AGPS, AHDC1, AHNAK, AK8, AKAP1, AKR1C1, AKR1C2, AKR1C3, AKR1C4, ALDH1A1, ALDH5A1, ALG13, ALOX5, ALPG,
ALPI, ALPK3, ALPP, AMH, AMIGO1, AMZ1, ANGPT2, ANK3, ANKFY1, ANKH, ANKMY1, ANKRD13D, ANKRD33B, ANKRD45, ANP32B, ANTXR2, ANXA1, AP1S1, AP2A2, AP4E1, AP4M1, APBA2, APOD, APP, APPBP2,
AQP1, AQR, AR, ARAP3, AREG, ARFGEF3, ARFIP2, ARHGAP22, ARHGAP29, ARHGAP45, ARHGDIA, ARHGDIB, ARHGDIG, ARHGEF10, ARHGEF9, ARID5A, ARIH1, ARIH2, ARL3, ARL4C, ARL6IP4, ARPC5, ARSA, ARSG, ASB1,
ASB6, ASCL2, ASIC4, ASPNAT, ASPRV1, ASRGL1, ATAD3A, ATAD3B, ATAD3C, ATAT1, ATF5, ATG101, ATG4B, ATOH8, ATP10A, ATP13A1, ATP1A3, ATP2B4, ATP5MJ, ATP6V1C1, ATP6V1C2, ATP6V1D, ATXN10, ATXN3, ATXN7L2,
AZGP1, B9D2, BAIAP2, BATF, BBS4, BBS5, BCAP29, BCOR, BCR, BDH1, BEX1, BEX2, BGN, BHLHE23, BMP7, BMP8A, BMP8B, BMPR1A, BNIP2, BRD3, BRK1, BTBD9, BTG1, BTG2, C3AR1,
CA5B, CADM1, CALY, CAMK2B, CAMK2N2, CAMSAP1, CANT1, CAPRIN1, CAPSL, CAPZA1, CARMIL2, CARTPT, CASKIN1, CAST, CBX1, CCAR2, CCDC146, CCDC157, CCDC174, CCDC27, CCDC3, CCDC30, CCDC40, CCDC71, CCDC73,
CCDC88C, CCHCR1, CCM2L, CCNB3, CCND3, CCNDBP1, CCNK, CCNL2, CCNQ, CCR6, CD200R1, CD200R1L, CD209, CD33, CD55, CD68, CD72, CD86, CDC37, CDC42EP5, CDCA5, CDH22, CDK20, CDK5R1, CDK6,
CDKL3, CDKN1C, CDV3, CEBPD, CELSR1, CENPN, CENPP, CEP85L, CERS1, CERS3, CFAP36, CFAP410, CFAP45, CFAP69, CFAP70, CFLAR, CHERP, CHMP4B, CHMP4BP1, CHRNA10, CHRNA3, CHST10, CHSY1, CHURC1, CIB2,
CISD3, CITED1, CKAP4, CLBA1, CLCA1, CLSPN, CNIH4, CNOT12, CNPY2, COL10A1, COL12A1, COL16A1, COL18A1, COL9A1, COMP, COX11, COX6B2, CPLX2, CPOX, CREB3L4, CRIP1, CRIP2, CRLF1, CRLF2, CROT,
CRTC1, CRYAB, CSGALNACT1, CSNK1A1, CSNK1G2, CSPG5, CSRP1, CSRP2, CST5, CSTF3, CSTPP1, CT47A1, CT47A10, CT47A11, CT47A12, CT47A2, CT47A3, CT47A4, CT47A5, CT47A6, CT47A7, CT47A8, CT47A9, CT47B1, CT47C1,
CTNNB1, CTNNBIP1, CTNND1, CTSB, CTSF, CTSO, CTSZ, CTTN, CTXN1, CUX1, CUX2, CUZD1, CWC15, CWC25, CXCR4, CYCS, CYFIP2, CYGB, CYP1A1, CYP2C18, CYP2C19, CYP2C9, CYTH1, DAPK1, DAPL1,
DBNDD2, DBT, DCAF17, DCAKD, DCBLD2, DDB1, DDRGK1, DDX42, DDX54, DES, DFFA, DGAT1, DGCR8, DGKB, DIABLO, DIO3, DIS3L2, DISC1, DLG1, DLG2, DLG4, DLGAP2, DLX5, DMAP1, DMKN,
DNAAF19, DNAH1, DNAH11, DNAH5, DNAI7, DNAJB2, DNAJB6, DNAJC21, DNAJC6, DNAJC8, DNAL1, DNASE1L3, DND1, DNM1, DNM1L, DNMT3A, DOCK10, DOK3, DPCD, DPH3, DPH3P1, DPM3, DPP7, DPYD, DPYSL4,
DRC10, DRC3, DRD4, DSC2, DSEL, DUSP15, DUSP2, DUSP4, DYNLRB2, DYTN, DZANK1, E2F7, EAF2, EBF1, EBF3, EBNA1BP2, EDN2, EEF1A1, EEF1A1P5, EEF2, EEF2K, EFCAB12, EFCC1, EFNA5, EFNB2,
EFNB3, EFR3B, EID2, EID2B, EIF2B2, EIF2B3, EIF2S1, EIF4A2, EIF4E2, EIF4EBP2, ELFN1, ELFN2, ELL2, ELMO2, ELMOD1, ELOB, ELOVL4, ELOVL5, EMC4, EMD, EMID1, EMILIN1, EMX1, EN2, ENDOD1,
ENDOV, ENHO, ENO2, ENTREP1, ENTREP2, EPB41L1, EPHA10, EPHB4, EPHX1, EPN3, ERCC8, ERG, ESS2, ESYT1, ETNPPL, EVC, EVPL, EXOC7, EXOSC2, EXOSC5, EYA2, EZH1, F11R, FAAP20, FAM107A,
FAM110B, FAM151A, FAM151B, FAM171A1, FAM204A, FAM222A, FAM229B, FAM241B, FAM3B, FAM3D, FAM50A, FAM53C, FANCL, FAR1, FAT1, FAT3, FAXDC2, FBLL1, FBLN2, FBRSL1, FBXL17, FBXL20, FBXO15, FBXO17, FBXW9,
FCRLB, FEM1A, FEV, FGFR2, FGFR3, FJX1, FKBP5, FLCN, FLNA, FLNB, FMNL2, FMR1, FN1, FOXD4, FOXD4L1, FOXD4L3, FOXD4L4, FOXD4L5, FOXD4L6, FOXO1, FOXP4, FOXRED2, FRMD3, FRMD8, FRMD8P1,
FRYL, FSCN1, FST, FTSJ3, FXYD3, FXYD5, FZD4, G3BP1, GAA, GABRB3, GAD1, GADD45A, GADD45B, GAL, GALNT16, GALNT18, GALR3, GASK1A, GATA5, GATAD2B, GATD1, GBE1, GCAT, GCLM, GDF1,
GEMIN8, GET3, GGT1, GGT2P, GGT3P, GGTLC1, GGTLC2, GGTLC3, GID4, GJC1, GJD4, GLB1L, GLB1L2, GLOD5, GLRX2, GNAI3, GNAL, GNAS, GNB1, GNG13, GNL1, GNL3L, GNRH1, GOLGA2, GOLGB1,
GON4L, GPC2, GPC3, GPC6, GPHRA, GPHRB, GPM6B, GPR137C, GPR150, GPR162, GPR19, GPSM1, GREB1, GRHL2, GRIN3A, GRINA, GRK3, GSG1, GSTT2, GSTT2B, GTF2A1, GUCY1A1, GYG1, GYS1, GZF1,
H2AC4, H2AC8, H3C13, H3C14, H3C15, HAPLN2, HAUS2, HAUS3, HCLS1, HCN2, HDGFL2, HELZ2, HERC2, HES2, HEY1, HGSNAT, HHAT, HINT3, HLA-DMA, HM13, HMGA2, HMOX1, HMX1, HNRNPA0, HNRNPAB,
HNRNPD, HNRNPDL, HNRNPL, HNRNPU, HOMER3, HOOK3, HOXB9, HPGD, HPS1, HRK, HSPBP1, HTRA1, HTT, HYAL4, IBA57, ID1, ID2, ID3, ID4, IDH3A, IDUA, IFT22, IFTAP, IGDCC3, IGF1R,
IGF2, IGFBP3, IGFBP5, IGSF9, IGSF9B, IK, IKBKG, IL17RB, IL6R, ILDR1, ILF3, INKA1, INSYN1, INTS3, IPO13, IPO7, IPO9, IPPK, IQCB1, IQCC, IQCE, IQSEC3, IRAK1, IRS2, ITFG2,
ITGA10, IVNS1ABP, JAG2, JMJD7-PLA2G4B, JSRP1, KALRN, KAT6B, KBTBD11, KCNIP4, KCNJ13, KCNJ2, KCNK3, KCNMA1, KCNMB4, KCNN2, KCNQ2, KCNQ4, KCTD12, KDELR3, KDM4A, KDM4B, KHDC1, KHDC1L, KIAA1549, KIAA1671,
KIF1A, KIF22, KIF26A, KIF3A, KIFAP3, KLC3, KLF14, KLF17, KLHL11, KLHL21, KLHL29, KLHL35, KLK1, KLK4, KLK8, KLRG2, KMT2B, KMT2C, KMT2D, KPNA4, KPNB1, KRT10, KRT18, KRT7, KRT75,
KRT8, KRT83, KRTAP10-1, KRTAP10-10, KRTAP10-11, KRTAP10-12, KRTAP10-2, KRTAP10-3, KRTAP10-4, KRTAP10-5, KRTAP10-6, KRTAP10-8, KRTAP10-9, KRTAP4-11, KRTAP5-10, KRTAP5-2, KRTAP5-5, KRTAP5-7, KRTCAP2, L2HGDH, LAMC1, LAMC3, LAMP2, LARP4, LARP4B,
LAT2, LBX1, LCE1B, LCE1C, LCE1E, LCTL, LDAH, LENG9, LGI2, LHX1, LHX3, LIN7B, LINGO4, LKAAEAR1, LMCD1, LMO2, LMTK1, LONRF2, LOXL2, LPAR3, LPXN, LRP2, LRP3, LRPPRC, LRRC26,
LRRC46, LRRC4C, LRRC56, LRRC73, LRRN3, LSM3, LSMEM1, LTBP4, LTK, LTO1, LY86, LYNX1, LYNX1-SLURP2, LYPLAL1, LYRM9, LZTS1, LZTS2, MACF1, MAF, MAFK, MAGEA10, MAGEA11, MAGEA3, MAGEA4, MAGEA6,
MAGEA8, MAGEA9, MAGEA9B, MAGEE1, MAGOH, MAGT1, MAK, MAML1, MAML3, MAMLD1, MAN1B1, MAN2A2, MANBAL, MANEAL, MAP1A, MAP1B, MAP2K2, MAP3K14, MAP4, MAP6D1, MAP9, MAPRE3, MAPT, MARCHF5, MARCKSL1,
MAVS, MBOAT7, MBTD1, MCCC2, MCF2L, MCRIP1, MDGA1, MDH1B, MED14, METTL25, METTL2A, METTL2B, MEX3B, MEX3D, MFAP3L, MGAT5B, MGLL, MIA3, MICAL1, MICAL3, MIER1, MINDY4, MMAA, MMP17, MMP19,
MOB1B, MOK, MON1B, MORN5, MPP2, MPPED1, MPRIP, MRGPRG, MROH5, MRPL14, MRPL52, MRPS25, MRPS5, MSI1, MSTO1, MT-ATP8, MT-ND6, MTA1, MTA2, MTERF4, MTG2, MTMR9, MTURN, MUC4, MXD4,
MXRA7, MYCBP2, MYH13, MYH14, MYH3, MYH9, MYMK, MYO10, MYO1E, NAA10, NAALAD2, NAB2, NADK, NALF2, NANOS1, NAP1L1, NASP, NCK2, NCOA4, NDRG1, NDRG4, NDST1, NDUFC2, NDUFC2-KCTD14, NECTIN3,
NEDD4L, NEFL, NEGR1, NEIL2, NEK4, NETO1, NEURL1, NEURL1B, NFATC2IP, NFKBIL1, NFYA, NHSL2, NISCH, NKIRAS2, NKX2-5, NKX3-1, NLGN1, NLRC3, NME5, NMU, NNAT, NNMT, NOC2L, NOL8, NOLC1,
NONO, NOP14, NOS3, NPAS1, NPB, NPFF, NPL, NPLOC4, NPTX2, NQO1, NRSN2, NRXN2, NSFL1C, NSG1, NSMCE3, NSUN6, NUBPL, NUDT16L1, NUFIP2, NUP107, NUP98, NXF1, NXPE3, OAZ3, OBSCN,
OCRL, ODAD4, ODAM, ODR4, OFD1, OLA1, OLIG1, OR8A1, ORMDL1, OSBPL8, OSCAR, OTULINL, OXCT1, PABPC5, PABPN1L, PACRGL, PACS1, PACS2, PALM3, PALMD, PAM, PARVA, PASK, PAX1, PAX9,
PBX4, PC, PCBP2, PCBP4, PCDH20, PCGF5, PCM1, PCNX3, PCNX4, PCP4L1, PCSK1N, PDAP1, PDE4A, PDE9A, PDIA2, PDLIM5, PDXK, PDZD2, PDZD4, PEBP4, PEG10, PFDN6, PFKFB2, PFKFB3, PGAM2,
PGM5, PHACTR4, PHC3, PHETA1, PHGR1, PHOSPHO1, PIN4, PIP, PITHD1, PITPNA, PITX3, PKD2L1, PLA2G2F, PLA2G4B, PLA2G7, PLEC, PLEKHN1, PLEKHO1, PLOD2, PLPP1, PLPP4, PLPPR2, PLXND1, PMEPA1, PMP22,
PNPLA2, PNPT1, POGLUT1, POLR1G, POLR2A, POLR2F, POMK, POR, PPA2, PPAN, PPAN-P2RY11, PPCS, PPDPF, PPIA, PPM1B, PPM1F, PPP1CB, PPP1R13B, PPP1R13L, PPP1R3B, PRAG1, PREPL, PRKAG3, PRKAR1B, PRKCZ,
PRLH, PROC, PRPF39, PRPF40A, PRR3, PRRC2B, PRRT2, PRRT4, PRSS1, PRSS2, PRSS23, PRSS3, PRSS3P2, PRUNE2, PSD, PSMC2, PSMC3IP, PSMD10, PTAR1, PTGER4, PTGES3L-AARSD1, PTGFR, PTK2B, PTMA, PTP4A1,
PTP4A3, PTPN18, PTPRM, PXDN, PXMP4, PYGO1, QTGAL, R3HDM2, RAB12, RAB31, RAB36, RAB7A, RABEP1, RABGAP1L, RABGEF1, RABGGTA, RABL2A, RABL2B, RAD23B, RADIL, RADX, RAE1, RAI2, RAP1GAP, RASSF3,
RAVER1, RBBP4, RBFOX3, RBIS, RBKS, RBM17, RBM24, RBM3, RBM43, RBMS1, RBPMS2, RCAN2, RELT, RER1, RETN, REV3L, REXO2, RFPL1, RFPL2, RFPL3, RFPL4A, RFPL4AL1, RFX2, RFX8, RGS12,
RGS5, RHBDD2, RHBDL1, RHEBL1, RHOB, RHOBTB1, RHOU, RIBC1, RIIAD1, RIMBP3, RIMBP3B, RIMBP3C, RIMKLB, RIMS4, RIN1, RIT1, RMP64, RNASEH2C, RNASET2, RNF123, RNF146, RNF180, RNF222, RNF24, RNF32,
ROPN1L, RORA, RORB, RPA1, RPL22, RPL28, RPL37, RPL7, RPS14, RPS23, RPS26, RPS26P11, RPS3A, RPS4X, RPS6KL1, RRBP1, RRM2, RRP9, RSPH1, RSPO4, RTL5, RTN1, RUFY2, S1PR3, SACK1H,
SAFB2, SAMD1, SAMD10, SAMD11, SAMD5, SAP25, SAP30, SART1, SASH1, SBNO2, SCAF4, SCARF2, SCGB2A1, SCGB2A2, SCGB3A1, SCNM1, SDC3, SDHC, SDSL, SEC14L1, SEC14L2, SEC14L4, SEC63, SEMA3G, SEMA4C,
SEMA6B, SEMA6C, SEPTIN3, SERPINA1, SERTAD4, SET, SETBP1, SETD4, SETSIP, SFRP1, SFTPA1, SFTPA2, SFXN3, SGCE, SGK1, SGSH, SH2D2A, SH3BP5L, SH3GL3, SH3GLB1, SH3PXD2A, SH3TC1, SHANK2, SHANK3, SHISA8,
SHLD1, SHROOM1, SHROOM4, SIGLEC6, SIRAL2, SKI, SKIL, SLC12A7, SLC13A3, SLC16A1, SLC16A3, SLC19A3, SLC22A7, SLC22A8, SLC24A3, SLC25A14, SLC25A16, SLC25A22, SLC25A27, SLC25A37, SLC26A2, SLC26A5, SLC35B4, SLC35E1, SLC35E3,
SLC35F3, SLC35G3, SLC35G4, SLC35G5, SLC35G6, SLC39A4, SLC39A7, SLC39A8, SLC45A3, SLC46A1, SLC49A3, SLC6A2, SLC6A6, SLURP1, SMAD6, SMAD7, SMAD9, SMAGP, SMAP1, SMARCB1, SMC1A, SMG1, SMIM12, SMIM35, SMOC2,
SMPD2, SMTN, SMYD2, SMYD3, SNAI2, SNAP91, SNX1, SNX13, SORD, SOX13, SP6, SP8, SP9, SPA17, SPATA13, SPATA18, SPATA21, SPATA33, SPDEF, SPEF2, SPEM2, SPEN, SPHK1, SPINK8, SPIRE1,
SPNS2, SPOCK1, SPOCK2, SPRR1A, SPRY2, SPRY4, SPSB4, SPTB, SPTSSA, SREBF1, SRGN, SRRM3, SRSF6, SSTR3, ST6GAL1, ST6GALNAC1, ST6GALNAC6, STAC3, STK11IP, STK32C, STMN3, STMN4, STPG3, STRC, STRCP1,
STT3A, STX12, STXBP5L, SUGCT, SULF2, SUPT4H1, SURF2, SUSD4, SYCE3, SYNC, SYNE2, SYNGR1, SYS1, SYT13, SYT15, SYT15B, SYT17, SYTL1, TAB1, TAF10, TAF13, TAF15, TAF5L, TAF8, TAOK3,
TBC1D1, TBC1D20, TBX15, TBXAS1, TCAF1, TCEA3, TCEAL3, TCEAL5, TECPR2, TENM2, TEX2, TFAP2E, TFEB, TFF2, TIA1, TIAM2, TIMM13, TIMM22, TIPE1, TKFC, TLCD3B, TLE1, TLE5, TM4SF1, TMA7,
TMA7B, TMC4, TMED10, TMEM100, TMEM106B, TMEM108, TMEM121, TMEM127, TMEM151B, TMEM158, TMEM163, TMEM185B, TMEM200C, TMEM210, TMEM237, TMEM240, TMEM247, TMEM250, TMEM278, TMEM42, TMEM44, TMEM59L, TMEM65, TMEM79, TMEM88,
TMEM95, TMPRSS2, TMTC1, TNFRSF10A, TNFRSF10B, TNFRSF10C, TNFRSF10D, TNFSF13B, TNK1, TNRC18, TNXA, TNXB, TOE1, TOMM20L, TOMM34, TOR2A, TOR3A, TP53INP1, TPD52, TPM2, TPMT, TPRG1L, TPSG1, TPTE, TPTE2,
TRA2A, TRA2B, TRAF4, TRAF5, TRAM1, TRAPPC3L, TRAPPC6A, TRIM14, TRIM26, TRIM33, TRIM35, TRIM37, TRIM41, TRIM43, TRIM43B, TRIM49, TRIM49B, TRIM49C, TRIM49D1, TRIM49D2, TRIM51, TRIM51G, TRIM54, TRIM64, TRIM64B,
TRIM64C, TRIM7, TRIM77, TRIO, TRIQK, TRMT5, TRPM4, TRPM8, TSC2, TSGA10IP, TSNAX, TSPAN11, TSPAN5, TSPYL4, TTC12, TTC28, TTI2, TTL, TUBA3C, TUBA3D, TWIST1, TXNDC17, TXNDC9, TXNRD1, TYMP,
TYROBP, U2AF1, UAP1L1, UBAP1L, UBE2E1, UBE2L3, UBE2L5, UBE2M, UBR4, UBTF, UCN, UHRF1, UNC119B, UNCX, UPF1, UPF2, UQCR10, USF2, USP37, USP9X, UTP11, UTS2R, VAMP2, VAPB, VASH1,
VASH2, VEGFB, VGF, VIM, VIPR2, VLDLR, VPS13A, VPS13B, VPS36, VPS53, VPS9D1, VSIG10L, VSX1, VWDE, WDPCP, WDR1, WDR19, WDR26, WDR35, WDR5B, WDR6, WDR76, WDR77, WIZ, WNT3A,
WTIP, YAF2, YBEY, YBX2, YBX3, YIF1B, YWHAE, YY1AP1, ZBTB10, ZBTB16, ZC2HC1A, ZC3H11A, ZC3H11B, ZC3HAV1L, ZCWPW1, ZDHHC23, ZDHHC3, ZDHHC8, ZFAT, ZFHX4, ZFTA, ZFYVE28, ZKSCAN1, ZMIZ1, ZMYND10,
ZMYND15, ZNF112, ZNF148, ZNF2, ZNF217, ZNF235, ZNF316, ZNF322, ZNF324, ZNF324B, ZNF329, ZNF385B, ZNF385C, ZNF428, ZNF467, ZNF524, ZNF526, ZNF696, ZNF770, ZNF784, ZNF880, ZSCAN2, ZXDC

Study: PMC8260656
